antimicrobial humoral response (GO:0019730)
Homo sapiens, miEAA, GO Annotations indirect mature

microRNAs (71):
hsa-miR-6849-3p hsa-miR-4755-5p hsa-miR-371b-5p hsa-miR-339-5p hsa-miR-766-3p hsa-miR-455-3p hsa-miR-6799-5p hsa-miR-6499-3p hsa-miR-6851-5p hsa-miR-4537 hsa-miR-4793-3p hsa-miR-4728-5p hsa-miR-26b-5p hsa-miR-6086 hsa-miR-5698 hsa-miR-6516-5p hsa-miR-6873-5p hsa-miR-6825-5p hsa-miR-6127 hsa-miR-4668-5p hsa-miR-661 hsa-miR-372-5p hsa-miR-3613-3p hsa-miR-138-5p hsa-miR-196a-3p
hsa-miR-6778-5p hsa-miR-6870-5p hsa-miR-6805-5p hsa-miR-373-5p hsa-miR-7111-5p hsa-miR-4510 hsa-miR-149-3p hsa-miR-4486 hsa-miR-4649-5p hsa-miR-377-5p hsa-miR-6720-5p hsa-miR-4252 hsa-miR-1199-3p hsa-miR-6750-5p hsa-miR-6134 hsa-miR-182-5p hsa-miR-1247-3p hsa-miR-6729-5p hsa-miR-6512-3p hsa-miR-335-5p hsa-miR-7703 hsa-miR-4446-5p hsa-miR-6785-5p hsa-miR-5006-3p hsa-miR-7847-3p
hsa-miR-6130 hsa-miR-6883-5p hsa-miR-7978 hsa-miR-1233-5p hsa-miR-6133 hsa-miR-6129 hsa-miR-3689d hsa-miR-6880-5p hsa-miR-873-3p hsa-miR-6853-5p hsa-miR-132-3p hsa-miR-486-3p hsa-miR-4723-5p hsa-miR-508-5p hsa-miR-616-5p hsa-miR-1207-3p hsa-miR-6760-5p hsa-miR-939-3p hsa-miR-5186 hsa-miR-371a-5p hsa-miR-1908-3p
